hypogonadotropic hypogonadism 22 with or without anosmia
Drosophila melanogaster, Alliance of Genome Resources disease annotations

A hypogonadotropic hypogonadism that has material basis in homozygous mutation in the FEZF1 gene on chromosome 7q31.

Identifier: DOID:0090081
Synonyms: FEZF1-RELATED CONDITION; HH22
Parent terms: is a autosomal recessive disease; is a hypogonadotropic hypogonadism; is a Olfaction Disorders
Evidence codes: IEA electronic annotation

Associated genes (1):
- erm (earmuff): implicated via orthology, IEA based on FEZF1 (Hsa)
